Relations of Homo sapiens GPR37 in MSigDB transcription factor motif sets, through Pathway Commons

GPR37 has its expression controlled by FOXA1; MYOD1; SP1; TCF3.